positive regulation of receptor-mediated endocytosis (GO:0048260)
Caenorhabditis elegans, WormEnrichr library Coexpression Predicted GO Biological Process 2018

Set type: genes predicted for the term from their co-expression with genes already linked to it

Genes (200):
snf-6, taf-6.2, sax-7, ttc-7, rsa-2, sinh-1, set-16, puf-8, vps-51, orc-1, mtm-6, npp-9, puf-5, tol-1, R06F6.8, srgp-1, rin-1, npp-14, mel-11, elli-1, algn-8, puf-3, gap-3, tat-3, rme-8,
zwl-1, mre-11, zyg-11, sel-2, hsp-90, npp-21, rme-2, tbck-1, npp-3, nprt-1, prg-1, wrn-1, vha-7, fcho-1, mut-7, rde-1, par-3, aka-1, rde-12, C01F1.6, chin-1, arid-1, scc-3, lin-23, zyg-9,
efa-6, phkb-1, vps-50, let-765, catp-6, rict-1, snrp-200, dhhc-8, uba-2, gfat-2, glp-1, ama-1, pold-1, cye-1, ntl-2.2, ints-1, vab-1, acly-2, sec-31, dagl-2, cyp-31A2, tat-5, lat-1, vps-35, sec-16A.1,
rpn-1, lin-41, sqv-5, fzr-1, cand-1, hpo-11, cmtr-1, lem-2, mex-1, dna-2, lst-4, ubr-1, daf-2, phka-1, lin-45, hcp-1, hecd-1, nmy-2, atl-1, clk-2, depd-5, gfat-1, pup-2, zyg-8, inpp-5K,
pygl-1, mlst-8, dab-1, M04F3.5, pifk-1A, mrp-7, cul-3, cgh-1, ocrl-1, sin-3, sep-1, npp-7, pole-1, farl-11, wee-1.3, gld-4, rga-4, gei-17, ani-2, pad-1, polq-1, lin-36, klp-19, apr-1, nfx-1,
dhc-1, unc-71, cogc-1, vps-11, vbh-1, marc-6, rpn-2, gld-1, mel-28, gex-3, msh-6, sart-3, T05H10.1, wago-4, vps-54, F44E7.4, ssl-1, gpa-16, psme-4, nos-3, glh-2, mrck-1, clh-5, hrde-1, let-711,
nos-1, met-2, ced-3, rtel-1, sel-5, npp-6, cdc-48.1, trr-1, tbc-9, unc-40, pms-2, lin-13, K12D12.5, luc-7L3, uba-1, ubr-5, F22G12.4, apc-17, xpd-1, Y57A10A.31, cpg-1, par-4, him-1, tbcd-1, mrp-4,
ikke-1, nhl-2, sqv-6, kin-4, top-3B, hmp-2, plx-1, rrf-3, scc-2, F26F2.7, ints-2, ima-2, cept-2, vps-15, wnk-1, gla-3, skn-1, crml-1, eel-1, F25G6.9, vps-16, cyld-1, smc-4, dog-1, tftc-1
